Cdc42 protein signal transduction
Mus musculus, Gene Ontology annotations

An intracellular signaling cassette in which a small monomeric GTPase of the Cdc42 subfamily relays a signal.

Identifier: GO:0032488
Parent terms: is a Rho protein signal transduction
Aspect: biological process
Evidence codes: IEA electronic annotation; ISO sequence orthology; ISS sequence or structural similarity

Genes annotated directly (3):
- Ntn1 (netrin 1): involved in, ISS; ISO
- Shtn1 (shootin 1): involved in, ISS; ISO
- Was (Wiskott-Aldrich syndrome): involved in, IEA; ISO
